Organism: Homo sapiens
Source: Harmonizome dataset GeneRIF Biological Term Annotations
Set type: biological term
Association: gene-biological term associations from literature-supported statements describing functions of genes
Measurement: association by literature curation

Genes (15):
- AKT1 (AKT serine/threonine kinase 1)
- CDKN1B (cyclin dependent kinase inhibitor 1B)
- EPS8 (EGFR pathway substrate 8, signaling adaptor)
- ERBB2 (erb-b2 receptor tyrosine kinase 2)
- FLT1 (fms related receptor tyrosine kinase 1)
- FOXM1 (forkhead box M1)
- GSK3B (glycogen synthase kinase 3 beta)
- MAP2K1 (mitogen-activated protein kinase kinase 1)
- MAP3K5 (mitogen-activated protein kinase kinase kinase 5)
- MTDH (metadherin)
- MTOR (mechanistic target of rapamycin kinase)
- PAK1 (p21 (RAC1) activated kinase 1)
- PIK3CA (phosphatidylinositol-4,5-bisphosphate 3-kinase catalytic subunit alpha)
- PIK3CG (phosphatidylinositol-4,5-bisphosphate 3-kinase catalytic subunit gamma)
- VEGFA (vascular endothelial growth factor A)

Gene set: ly294002
